Organism: Schizosaccharomyces pombe
Source: Gene Ontology annotations
Aspect: biological process
Evidence codes: IBA biological aspect of ancestor; IEA electronic annotation

Genes annotated directly (5):
- arp1 (centractin family actin-like protein Arp1): involved in, IBA
- dlc2 (dynein light chain Dlc2): involved in, IEA
- mal3 (microtubule-binding protein Mal3): involved in, IEA
- jnm1 (dynactin complex subunit dynamitin): involved in, IBA
- dhc1 (dynein heavy chain, minus-end directed microtubule motor Dhc1): involved in, IEA

Further genes annotated to more specific terms (13):
mcp6 dic1 klp2 myo1 mug5 arp10 num1 ase1 dli1 dlc1 mto1 myp2 ssm4

GO term: nuclear migration along microtubule
The directed movement of the nucleus along microtubules within the cell, mediated by motor proteins.
Identifier: GO:0030473
Synonyms: microtubule cytoskeleton-dependent nuclear positioning; microtubule cytoskeleton-dependent nucleus positioning; microtubule-dependent nuclear positioning; microtubule-dependent nucleus positioning; microtubule-mediated nuclear migration; nuclear migration, microtubule-mediated
Parent terms: is a nuclear migration; is a organelle transport along microtubule
Child terms with annotated genes: nuclear migration involved in conjugation with cellular fusion (6); dynein-driven meiotic oscillatory nuclear movement (16); nuclear migration during mitotic telophase (2)
